Organism: Macaca mulatta
Source: Gene Ontology annotations
Aspect: molecular function
Evidence codes: IBA biological aspect of ancestor; IEA electronic annotation

Genes annotated directly (2):
- SLC11A1 (solute carrier family 11 member 1): enables, IBA; IEA
- SLC40A1 (solute carrier family 40 member 1): enables, IEA; IBA

Genes annotated directly: enables, IEA (6):
- SLC39A14 (solute carrier family 39 member 14)
- SLC25A28 (solute carrier family 25 member 28)
- SLC11A2 (solute carrier family 11 member 2)
- SLC25A37 (solute carrier family 25 member 37)
- MCOLN2 (mucolipin TRP cation channel 2)
- MCOLN1 (mucolipin TRP cation channel 1)

Further genes annotated to more specific terms (1):
- MMGT1 (membrane magnesium transporter 1)

GO term: iron ion transmembrane transporter activity
Enables the transfer of iron (Fe) ions from one side of a membrane to the other.
Identifier: GO:0005381
Synonyms: iron cation channel activity; iron channel activity; iron transporter activity; transmembrane iron ion permease activity; transmembrane iron permease activity
Parent terms: is a transition metal ion transmembrane transporter activity
Child terms with annotated genes: ferrous iron transmembrane transporter activity (6)
